Organism: Mus musculus
Source: Gene Ontology annotations
Aspect: biological process
Evidence codes: IBA biological aspect of ancestor

Genes annotated directly (3):
- Eri1 (exoribonuclease 1): involved in, IBA
- Eri2 (exoribonuclease 2): involved in, IBA
- Eri3 (exoribonuclease 3): involved in, IBA

GO term: negative regulation of regulatory ncRNA-mediated heterochromatin formation
Any process that decreases the frequency, rate or extent of non-coding RNA-mediated heterochromatin formation.
Identifier: GO:0060906
Synonyms: negative regulation of ncRNA-mediated heterochromatin formation; negative regulation of RNAi-mediated heterochromatin assembly
Parent terms: is a regulation of regulatory ncRNA-mediated heterochromatin formation; is a negative regulation of heterochromatin formation; is a negative regulation of gene silencing by regulatory ncRNA
Regulates: negatively regulates regulatory ncRNA-mediated heterochromatin formation
